# Decreased body weight

Organism: Homo sapiens
Source: Human Phenotype Ontology gene annotations
Further genes annotated only to more specific terms: 1570

Abnormally low body weight.

Genes with this phenotype in their diseases (119):
- ACO2 (aconitase 2): infantile cerebellar-retinal degeneration (OMIM:614559, 7/8)
- ALG13 (ALG13 UDP-N-acetylglucosaminyltransferase subunit): ALG13-CDG (ORPHA:324422, occasional)
- ALG2 (ALG2 alpha-1,3/1,6-mannosyltransferase): congenital disorder of glycosylation, type Ii (OMIM:607906, 2/3)
- AMPD2 (adenosine monophosphate deaminase 2): Autosomal recessive spastic paraplegia type 63 (ORPHA:401805, frequent)
- ANKLE2 (ankyrin repeat and LEM domain containing 2): microcephaly 16, primary, autosomal recessive (OMIM:616681)
- ARCN1 (archain 1 coat protein complex I subunit delta): short stature, rhizomelic, with microcephaly, micrognathia, and developmental delay (OMIM:617164)
- ASPM (assembly factor for spindle microtubules): microcephaly 5, primary, autosomal recessive (OMIM:608716, 14/22)
- ASPNAT (aspartate N-acetyltransferase): N-acetylaspartate deficiency (OMIM:614063)
- ATP5F1B (ATP synthase F1 subunit beta): hypermetabolism due to uncoupled mitochondrial oxidative phosphorylation 2 (OMIM:620085, 2/2)
- ATP6V1E1 (ATPase H+ transporting V1 subunit E1): autosomal recessive cutis laxa type 2C (OMIM:617402)
- B3GALT6 (beta-1,3-galactosyltransferase 6): spondyloepimetaphyseal dysplasia with joint laxity, type 1, with or without fractures (OMIM:271640); Ehlers-Danlos syndrome, spondylodysplastic type, 2 (OMIM:615349)
- B3GLCT (beta 3-glucosyltransferase): Peters plus syndrome (OMIM:261540)
- BCOR (BCL6 corepressor): microphthalmia, syndromic 2 (OMIM:300166, occasional)
- BMP1 (bone morphogenetic protein 1): osteogenesis imperfecta type 13 (OMIM:614856, 2/2)
- CASK (calcium/calmodulin dependent serine protein kinase): syndromic X-linked intellectual disability Najm type (OMIM:300749)
- CCDC47 (coiled-coil domain containing 47): trichohepatoneurodevelopmental syndrome (OMIM:618268, 4/4)
- CCDC8 (coiled-coil domain containing 8 subunit of 3M complex): 3M syndrome 3 (OMIM:614205, 6/6)
- CDC45 (cell division cycle 45): Meier-Gorlin syndrome 7 (OMIM:617063, 9/12)
- CDK10 (cyclin dependent kinase 10): Al Kaissi syndrome (OMIM:617694, 4/9)
- CENPT (centromere protein T): short stature and microcephaly with genital anomalies (OMIM:618702, 2/2)
- CILK1 (ciliogenesis associated kinase 1): Cranioectodermal dysplasia 6 (OMIM:621337, 2/4)
- CKAP2L (cytoskeleton associated protein 2L): Filippi syndrome (OMIM:272440)
- COL7A1 (collagen type VII alpha 1 chain): Autosomal recessive generalized dystrophic epidermolysis bullosa, intermediate form (ORPHA:89842, very frequent)
- COPB2 (coat protein complex I subunit beta 2): microcephaly 19, primary, autosomal recessive (OMIM:617800, 2/2)
- COX4I1 (cytochrome c oxidase subunit 4I1): mitochondrial complex IV deficiency, nuclear type 16 (OMIM:619060, 2/2)
- CPAP (centrosome assembly and centriole elongation protein): Seckel syndrome 4 (OMIM:613676, 2/2)
- CRIPT (CXXC repeat containing interactor of PDZ3 domain): Rothmund-Thomson syndrome type 3 (OMIM:615789, 2/2)
- DDX3X (DEAD-box helicase 3 X-linked): intellectual disability, X-linked 102 (OMIM:300958, 12/38)
- DIAPH1 (diaphanous related formin 1): Progressive microcephaly-seizures-cortical blindness-developmental delay syndrome (ORPHA:477814, frequent)
- DMPK (DM1 protein kinase): Congenital-onset Steinert myotonic dystrophy (ORPHA:589821, occasional)
- DNA2 (DNA replication helicase/nuclease 2): Rothmund-Thomson syndrome type 4 (OMIM:620819, 1/1)
- DNAJC3 (DnaJ heat shock protein family (Hsp40) member C3): Juvenile-onset diabetes mellitus-central and peripheral neurodegeneration syndrome (ORPHA:445062, frequent)
- DNMT3A (DNA methyltransferase 3 alpha): Heyn-Sproul-Jackson syndrome (OMIM:618724)
- DPP6 (dipeptidyl peptidase like 6): intellectual developmental disorder, autosomal dominant 33 (OMIM:616311, 6/6)
- EIF2AK3 (eukaryotic translation initiation factor 2 alpha kinase 3): Wolcott-Rallison syndrome (ORPHA:1667, frequent)
- ELFN1 (extracellular leucine rich repeat and fibronectin type III domain containing 1): Dursun-Ozgul neurodevelopmental syndrome (OMIM:621344, 2/3)
- ERCC1 (ERCC excision repair 1, endonuclease non-catalytic subunit): cerebrooculofacioskeletal syndrome 4 (OMIM:610758)
- ERCC4 (ERCC excision repair 4, endonuclease catalytic subunit): xeroderma pigmentosum group F (OMIM:278760, occasional)
- ESAM (endothelial cell adhesion molecule): neurodevelopmental disorder with intracranial hemorrhage, seizures, and spasticity (OMIM:620371, 4/4)
- FANCI (FA complementation group I): Fanconi anemia complementation group I (OMIM:609053, 1/1)
- FBN1 (fibrillin 1): Stiff skin syndrome (ORPHA:2833, occasional)
- FLNA (filamin A): FG Syndrome 2 (OMIM:300321)
- FRYL (FRY like transcription coactivator): Pan-Chung-Bellen syndrome (OMIM:621049, 3/10)
- GBA1 (glucosylceramidase beta 1): Gaucher disease perinatal lethal (OMIM:608013); Gaucher disease type III (OMIM:231000)
- GHSR (growth hormone secretagogue receptor): Short stature due to GHSR deficiency (ORPHA:314811, very frequent)
- GOT2 (glutamic-oxaloacetic transaminase 2): developmental and epileptic encephalopathy, 82 (OMIM:618721, 3/4)
- H19 (H19 imprinted maternally expressed transcript): Silver-Russell syndrome due to an imprinting defect of 11p15 (ORPHA:231140, frequent)
- HSPG2 (heparan sulfate proteoglycan 2): Schwartz-Jampel syndrome (ORPHA:800, occasional)
- IFIH1 (interferon induced with helicase C domain 1): Singleton-Merten syndrome 1 (OMIM:182250)
- IGF1 (insulin like growth factor 1): growth delay due to insulin-like growth factor type 1 deficiency (OMIM:608747, 1/1)
- IGF1R (insulin like growth factor 1 receptor): growth delay due to insulin-like growth factor I resistance (OMIM:270450)
- IGF2 (insulin like growth factor 2): Silver-Russell syndrome due to an imprinting defect of 11p15 (ORPHA:231140, frequent); Silver-Russell syndrome 3 (OMIM:616489, 4/4)
- IKZF2 (IKAROS family zinc finger 2): immunodysregulation with variable immunodeficiency and autoimmunity (OMIM:621233, 1/1)
- INPP4A (inositol polyphosphate-4-phosphatase type I A): neurodevelopmental disorder with growth impairment, quadriparesis, and poor or absent speech (OMIM:621354, 9/12)
- INSR (insulin receptor): Donohue syndrome (ORPHA:508, frequent)
- INTU (inturned planar cell polarity protein): orofaciodigital syndrome 17 (OMIM:617926, 1/1)
- ITPR1 (inositol 1,4,5-trisphosphate receptor type 1): spinocerebellar ataxia type 29 (OMIM:117360, 1/1)
- KCNA4 (potassium voltage-gated channel subfamily A member 4): microcephaly, cataracts, impaired intellectual development, and dystonia with abnormal striatum (OMIM:618284, 4/4)
- KDM5C (lysine demethylase 5C): intellectual developmental disorder, X-linked, syndromic, Claes-Jensen type (OMIM:300534, 3/3)
- KDM6A (lysine demethylase 6A): Kabuki syndrome 2 (OMIM:300867)
- KICS2 (KICSTOR subunit 2): autosomal recessive intellectual developmental disorder 83 (OMIM:621100, 1/2)
- KRT10 (keratin 10): congenital reticular ichthyosiform erythroderma (OMIM:609165, 5/5)
- LAMA2 (laminin subunit alpha 2): Laminin subunit alpha 2-related congenital muscular dystrophy (ORPHA:258, occasional)
- LARP7 (La ribonucleoprotein 7, transcriptional regulator): microcephalic primordial dwarfism, Alazami type (OMIM:615071, 8/9)
- LMNA (lamin A/C): Atypical Werner syndrome (ORPHA:79474, very frequent)
- MADD (MAP kinase activating death domain): deeah syndrome (OMIM:619004, 10/13); neurodevelopmental disorder with dysmorphic facies, impaired speech, and hypotonia (OMIM:619005, 2/9)
- MALT1 (MALT1 paracaspase): combined immunodeficiency due to MALT1 deficiency (OMIM:615468, 1/1)
- MBTPS1 (membrane bound transcription factor peptidase, site 1): spondyloepiphyseal dysplasia, kondo-fu type (OMIM:618392, 1/1)
- MCM5 (minichromosome maintenance complex component 5): Meier-Gorlin syndrome 8 (OMIM:617564, 1/1)
- MCM9 (minichromosome maintenance 9 homologous recombination repair factor): 46,XX ovarian dysgenesis-short stature syndrome (OMIM:616185, 3/3)
- MECP2 (methyl-CpG binding protein 2): intellectual developmental disorder, X-linked, syndromic, Lubs type (OMIM:300260, 1/1)
- MED12 (mediator complex subunit 12): blepharophimosis - intellectual disability syndrome, MKB type (OMIM:300895, 1/5)
- MITF (melanocyte inducing transcription factor): coloboma, osteopetrosis, microphthalmia, macrocephaly, albinism, and deafness (OMIM:617306, 1/2)
- MYL11 (myosin light chain 11): arthrogryposis, distal, type 1C (OMIM:619110, 3/14)
- NFIX (nuclear factor I X): Marshall-Smith syndrome (OMIM:602535, 2/2)
- NGLY1 (N-glycanase 1): congenital disorder of deglycosylation 1 (OMIM:615273)
- OFD1 (OFD1 centriole and centriolar satellite protein): Joubert syndrome 10 (OMIM:300804, 1/1)
- OTUD6B (OTU deubiquitinase 6B): intellectual developmental disorder with dysmorphic facies, seizures, and distal limb anomalies (OMIM:617452, 6/12); Early-onset seizures-distal limb anomalies-facial dysmorphism-global developmental delay syndrome (ORPHA:505237, frequent)
- OXCT1 (3-oxoacid CoA-transferase 1): Succinyl-CoA:3-oxoacid CoA transferase deficiency (ORPHA:832, occasional)
- PAN2 (poly(A) specific ribonuclease subunit PAN2): developmental delay with variable cardiac and renal congenital anomalies and dysmorphic facies (OMIM:621384, 2/4)
- PCGF2 (polycomb group ring finger 2): turnpenny-fry syndrome (OMIM:618371)
- PCLO (piccolo presynaptic cytomatrix protein): pontocerebellar hypoplasia type 3 (OMIM:608027)
- PDHB (pyruvate dehydrogenase E1 subunit beta): Pyruvate dehydrogenase E1-beta deficiency (ORPHA:255138, frequent)
- PEX19 (peroxisomal biogenesis factor 19): peroxisome biogenesis disorder 12A (Zellweger) (OMIM:614886)
- PLAG1 (PLAG1 zinc finger): silver-russell syndrome 4 (OMIM:618907, 3/4)
- POLE (DNA polymerase epsilon, catalytic subunit): intrauterine growth retardation, metaphyseal dysplasia, adrenal hypoplasia congenita, genital anomalies, and immunodeficiency (OMIM:618336, 12/12)
- POLR1A (RNA polymerase I subunit A): acrofacial dysostosis Cincinnati type (OMIM:616462, 1/3)
- PPP1R15B (protein phosphatase 1 regulatory subunit 15B): Primary microcephaly-mild intellectual disability-young-onset diabetes syndrome (ORPHA:391408, frequent)
- PPP3CA (protein phosphatase 3 catalytic subunit alpha): arthrogryposis, cleft palate, craniosynostosis, and impaired intellectual development (OMIM:618265, 2/2)
- PQBP1 (polyglutamine binding protein 1): X-linked intellectual disability, Sutherland-Haan type (ORPHA:93950, very frequent); X-linked intellectual disability, Porteous type (ORPHA:93945, frequent)
- PSMC3 (proteasome 26S subunit, ATPase 3): Ebstein-Bezieau neurodevelopmental syndrome (OMIM:621539, 4/18)
- PTH1R (parathyroid hormone 1 receptor): Eiken syndrome (OMIM:600002, 1/1)
- PUS7 (pseudouridine synthase 7): intellectual developmental disorder with abnormal behavior, microcephaly, and short stature (OMIM:618342, 4/6)
- RAB33B (RAB33B, member RAS oncogene family): Smith-McCort dysplasia 2 (OMIM:615222)
- RAB3GAP1 (RAB3 GTPase activating protein catalytic subunit 1): Martsolf Syndrome 2 (OMIM:619420, 1/1)
- RFC4 (replication factor C subunit 4): Morimoto-Ryu-Malicdan neuromuscular syndrome (OMIM:621010, 4/4)
- RIN2 (Ras and Rab interactor 2): RIN2 syndrome (OMIM:613075)
- RNU2-2 (RNA, U2 small nuclear 2): developmental and epileptic encephalopathy 119 (OMIM:621304, 5/20)
- RPS6KA3 (ribosomal protein S6 kinase A3): Coffin-Lowry syndrome (OMIM:303600)
- RTTN (rotatin): microcephalic primordial dwarfism due to RTTN deficiency (OMIM:614833, 6/6)
- SAMD9 (sterile alpha motif domain containing 9): MIRAGE syndrome (OMIM:617053)
- SATB1 (SATB homeobox 1): KOHLSCHUTTER-TONZ SYNDROME-LIKE (OMIM:619229, 6/25)
- SEL1L (SEL1L adaptor subunit of SYVN1 ubiquitin ligase): neurodevelopmental disorder with hypotonia, poor growth, dysmorphic facies, and agammaglobulinemia (OMIM:621068, 4/4); progressive ataxia absent speech neurodevelopmental disorder with poor growth and dysmorphic facies (OMIM:621067, 5/5)
- SELENON (selenoprotein N): rigid spine muscular dystrophy 1 (OMIM:602771, 16/17)
- SGO1 (shugoshin 1): chronic atrial and intestinal dysrhythmia (OMIM:616201, 17/17)
- SLC9A6 (solute carrier family 9 member A6): Christianson syndrome (OMIM:300243)
- SPRTN (SprT-like N-terminal domain): progeroid features-hepatocellular carcinoma predisposition syndrome (OMIM:616200, 3/3)
- SPTBN1 (spectrin beta, non-erythrocytic 1): developmental delay, impaired speech, and behavioral abnormalities (OMIM:619475, 1/29)
- TBC1D23 (TBC1 domain family member 23): pontocerebellar hypoplasia, type 11 (OMIM:617695)
- TBL1XR1 (TBL1X/Y related 1): Pierpont syndrome (OMIM:602342, 3/6)
- TOP3A (DNA topoisomerase III alpha): microcephaly, growth restriction, and increased sister chromatid exchange 2 (OMIM:618097, 10/10)
- TRA2B (transformer 2 beta homolog): Ramond-Elliott neurodevelopmental syndrome (OMIM:621421, 5/11)
- TRAF7 (TNF receptor associated factor 7): cardiac, facial, and digital anomalies with developmental delay (OMIM:618164, 5/42)
- TRMT10A (tRNA methyltransferase 10A): Primary microcephaly-mild intellectual disability-young-onset diabetes syndrome (ORPHA:391408, frequent)
- UBTF (upstream binding transcription factor): childhood-onset motor and cognitive regression syndrome with extrapyramidal movement disorder (OMIM:617672)
- WBP4 (WW domain binding protein 4): NEURODEVELOPMENTAL DISORDER WITH HYPOTONIA, FEEDING DIFFICULTIES, FACIAL DYSMORPHISM, AND BRAIN ABNORMALITIES (OMIM:620852, 2/2)
- WDR4 (WDR4 tRNA N7-guanosine methyltransferase non-catalytic subunit): microcephaly, growth deficiency, seizures, and brain malformations (OMIM:618346, 2/2); Galloway-Mowat syndrome 6 (OMIM:618347, 2/2)
- XYLT2 (xylosyltransferase 2): spondylo-ocular syndrome (OMIM:605822, occasional)
- YY1AP1 (YY1 associated protein 1): grange syndrome (OMIM:602531)

Genes in whose patients this phenotype was looked for and not seen (5):
- RPL17 : Diamond-Blackfan anemia 22 (OMIM:621262, 0/9)
- WDR83OS : neurodevelopmental disorder with variable familial hypercholanemia (OMIM:621016, 0/8)
- SPOUT1 : neurodevelopmental disorder with poor growth, seizures, and brain abnormalities (OMIM:621154, 0/3)
- PPFIA3 : PPFIA3-related neurodevelopmental disorder (OMIM:621122, 0/5)
- FBXO22 : Tayoun-Maawali syndrome (OMIM:621184, 0/2)

Identifier: HP:0004325
Synonyms: Decreased weight; Low body weight; Low weight; Weight less than 3rd percentile
Parent terms: is a Abnormality of body weight
Child terms with annotated genes: Failure to thrive (1181); Small for gestational age (302); Slender build (29); Weight loss (409); Eunuchoid habitus (23); Decreased body mass index (25)
